Organism: Homo sapiens
Source: Harmonizome dataset GeneRIF Biological Term Annotations
Set type: biological term
Association: gene-biological term associations from literature-supported statements describing functions of genes
Measurement: association by literature curation

Genes (19):
- APP (amyloid beta precursor protein)
- ARF6 (ARF GTPase 6)
- DAB2IP (DAB2 interacting protein)
- MAGI2 (membrane associated guanylate kinase, WW and PDZ domain containing 2)
- MAP3K5 (mitogen-activated protein kinase kinase kinase 5)
- MAPK8 (mitogen-activated protein kinase 8)
- MYD88 (MYD88 innate immune signal transduction adaptor)
- NFKB1 (nuclear factor kappa B subunit 1)
- PDCD6IP (programmed cell death 6 interacting protein)
- PTPA (protein phosphatase 2 phosphatase activator)
- QKI (QKI, KH domain containing RNA binding)
- SH3KBP1 (SH3 domain containing kinase binding protein 1)
- TIRAP (TIR domain containing adaptor protein)
- TLR4 (toll like receptor 4)
- TRAF2 (TNF receptor associated factor 2)
- VPS4A (vacuolar protein sorting 4 homolog A)
- VPS4B (vacuolar protein sorting 4 homolog B)
- WDR1 (WD repeat domain 1)
- ZFAND2B (zinc finger AN1-type containing 2B)

Set: aip1
